Popov-Chang syndrome
Rattus norvegicus, Alliance of Genome Resources disease annotations

An autosomal dominant intellectual developmental disorder characterized by global developmental delay and impaired intellectual development with poor or absent speech that has material basis in heterozygous mutation in the YWHAZ gene on chromosome 8q22.

Identifier: DOID:0070709
Synonyms: NEDISDF; neurodevelopmental disorder with impaired speech and dysmorphic features; POPCHAS
Parent terms: is a autosomal dominant intellectual developmental disorder; is a speech disorder
Evidence codes: IEA electronic annotation

Associated genes (1):
- Ywhaz (tyrosine 3-monooxygenase/tryptophan 5-monooxygenase activation protein, zeta): implicated via orthology, IEA based on YWHAZ (Hsa)
